# dTDP-glucose 4,6-dehydratase activity

Organism: Dictyostelium discoideum
Source: Gene Ontology annotations
Aspect: molecular function
Evidence codes: IBA biological aspect of ancestor; IEA electronic annotation; ISS sequence or structural similarity

Catalysis of the reaction: dTDP-glucose = dTDP-4-dehydro-6-deoxy-alpha-D-glucose + H2O.

Genes annotated directly (2):
- tgds (hypothetical protein): enables, IEA; ISS; IBA
- DDB_G0286833 (hypothetical protein): enables, IBA

Identifier: GO:0008460
Parent terms: is a hydro-lyase activity
